Organism: Mus musculus
Source: TFLink, small-scale evidence

Targets (9):
- Smad4 (SMAD family member 4): inferred by curator [TRRUST]; PMID 17585069, 29087512
- Ndrg1 (N-myc downstream regulated gene 1): chromatin immunoprecipitation assay, inferred by curator [GTRD, TRRUST]; PMID 29087512, 10381566, 27924024
- Otx2 (orthodenticle homeobox 2): inferred by curator [TRRUST]; PMID 26160903, 29087512
- Acp5 (acid phosphatase 5, tartrate resistant): chromatin immunoprecipitation assay, inferred by curator [GTRD, TRRUST]; PMID 12211441, 29087512, 27924024
- Hdac2 (histone deacetylase 2): inferred by curator [TRRUST]; PMID 20697349, 29087512
- Igfbp6 (insulin-like growth factor binding protein 6): inferred by curator [TRRUST]; PMID 10383152, 29087512
- Igfbp2 (insulin-like growth factor binding protein 2): chromatin immunoprecipitation assay, inferred by curator [GTRD, TRRUST]; PMID 10383152, 29087512, 27924024
- Ptdss1 (phosphatidylserine synthase 1): inferred by curator [TRRUST]; PMID 29087512, 21068393
- Nrgn (neurogranin): inferred by curator [TRRUST]; PMID 29087512, 21068393

Transcription factor: Mycn (Mycn proto-oncogene, bHLH transcription factor)
